SLC25A35 (Homo sapiens): relations recorded in curated interaction databases

SLC25A35 interacts with AQP3 (BioGRID) [PMID 33961781]; CPT2 (BioGRID) [PMID 33961781]; DDAH2 (IntAct/BioGRID) [PMID 28514442]; ESR2 (BioGRID) [PMID 29509190]; GCGR (BioGRID) [PMID 33961781]; LPAR4 (IntAct/BioGRID) [PMID 28514442, 33961781]; MGARP (BioGRID) [PMID 33961781]; PMVK (IntAct/BioGRID) [PMID 26186194, 28514442]; RAMP2 (BioGRID) [PMID 33961781]; SEC23B (BioGRID) [PMID 26186194]; SLC22A4 (BioGRID) [PMID 33961781]; TRAPPC2 (IntAct/BioGRID) [PMID 32296183]; TRAPPC2B (BioGRID) [PMID 32296183]; VAPB (IntAct/BioGRID) [PMID 26186194, 28514442, 33961781].